Organism: Escherichia coli K-12
Source: Gene Ontology annotations
Aspect: biological process
Evidence codes: IEA electronic annotation

Genes annotated directly: involved in, IEA (7):
- adiC (arginine:agmatine antiporter)
- cyuP (L-cysteine importer)
- livF (branched chain amino acid/phenylalanine ABC transporter ATP binding subunit LivF)
- putP (proline:Na(+) symporter)
- tcyP (cystine/sulfocysteine:cation symporter)
- ydgI (putative arginine:ornithine antiporter)
- yijE (cystine exporter)

Further genes annotated to more specific terms (82):
- abgT (p-aminobenzoyl glutamate:H(+) symporter)
- actP (acetate/glycolate:cation symporter)
- alaE (L-alanine exporter)
- argO (L-arginine exporter)
- artI (putative ABC transporter periplasmic binding protein ArtI)
- artJ (L-arginine ABC transporter periplasmic binding protein)
- artM (L-arginine ABC transporter membrane subunit ArtM)
- artP (L-arginine ABC transporter ATP binding subunit)
- artQ (L-arginine ABC transporter membrane subunit ArtQ)
- bcr (multidrug efflux pump Bcr)
- brnQ (branched chain amino acid transporter BrnQ)
- btsT (pyruvate:H(+) symporter)
- cadB (lysine:cadaverine antiporter)
- cstA (pyruvate transporter CstA)
- cycA (D-serine/alanine/glycine:H(+)symporter)
- cydC (heme ABC transporter subunit CydC)
- cydD (heme ABC transporter subunit CydD)
- dauA (aerobic C4-dicarboxylate transporter DauA)
- dctA (C4 dicarboxylate/orotate:H(+) symporter)
- dcuA (C4-dicarboxylate transporter DcuA)
- dcuB (anaerobic C4-dicarboxylate transporter DcuB)
- dcuC (anaerobic C4-dicarboxylate transporter DcuC)
- dgoT (D-galactonate:H(+) symporter)
- dsdX (D-serine transporter)
- eamA (cysteine/O-acetylserine exporter EamA)
- eamB (cysteine/O-acetylserine exporter EamB)
- exuT (hexuronate transporter)
- frlA (fructoselysine/psicoselysine transporter)
- glcA (glycolate/lactate:H(+) symporter GlcA)
- glnH (L-glutamine ABC transporter periplasmic binding protein)
- glnP (L-glutamine ABC transporter membrane subunit)
- glnQ (L-glutamine ABC transporter ATP binding subunit)
- gltI (glutamate/aspartate ABC transporter periplasmic binding protein)
- gltJ (glutamate/aspartate ABC transporter membrane subunit GltJ)
- gltK (glutamate/aspartate ABC transporter membrane subunit GltK)
- gltL (glutamate/aspartate ABC transporter ATP binding subunit)
- gltS (glutamate:sodium symporter)
- gntP (fructuronate transporter)
- gntT (high-affinity gluconate transporter)
- gntU (low-affinity gluconate transporter)
- hisJ (histidine ABC transporter periplasmic binding protein)
- hisM (lysine/arginine/ornithine ABC transporter/histidine ABC transporter, membrane subunit HisM)
- hisP (lysine/arginine/ornithine ABC transporter/histidine ABC transporter, ATP binding subunit)
- hisQ (lysine/arginine/ornithine ABC transporter/histidine ABC transporter, membrane subunit HisQ)
- idnT (L-idonate/5-ketogluconate/gluconate transporter)
- kdgT (2-dehydro-3-deoxy-D-gluconate:H(+) symporter)
- leuE (leucine exporter)
- lgoT (galactonate:H(+) symporter)
- livG (branched chain amino acid/phenylalanine ABC transporter ATP binding subunit LivG)
- livH (branched chain amino acid/phenylalanine ABC transporter membrane subunit LivH)
- livM (branched chain amino acid/phenylalanine ABC transporter membrane subunit LivM)
- lldP (lactate/glycolate:H(+) symporter LldP)
- lysO (L-lysine/thialysine exporter)
- lysP (lysine:H(+) symporter)
- metI (L-methionine/D-methionine ABC transporter membrane subunit)
- metN (L-methionine/D-methionine ABC transporter ATP binding subunit)
- metQ (L-methionine/D-methionine ABC transporter membrane anchored binding protein)
- mngA (2-O-alpha-mannosyl-D-glycerate specific PTS enzyme II)
- nlpA (lipoprotein-28)
- panF (pantothenate:Na(+) symporter)
- potE (putrescine transporter PotE)
- proP (osmolyte:H(+) symporter ProP)
- proV (glycine betaine ABC transporter ATP binding subunit ProV)
- proW (glycine betaine ABC transporter membrane subunit ProW)
- proX (glycine betaine ABC transporter periplasmic binding protein ProX)
- rhtA (L-threonine/L-homoserine exporter)
- rhtB (L-homoserine/L-homoserine lactone/L-threonine exporter)
- satP (acetate/succinate:H(+) symporter)
- shiA (shikimate:H(+) symporter)
- tcyJ (cystine ABC transporter periplasmic binding protein)
- tcyL (cystine ABC transporter membrane subunit)
- tcyN (cystine ABC transporter ATP binding subunit)
- ttdT (L-tartrate:succinate antiporter)
- ulaA (L-ascorbate specific PTS enzyme IIC component)
- ulaB (L-ascorbate specific PTS enzyme IIB component)
- ulaC (L-ascorbate specific PTS enzyme IIA component)
- ygaH (L-valine exporter, YgaH component)
- ygaZ (L-valine exporter, YgaZ component)
- ygbN (putative transporter YgbN)
- yjeH (L-methionine/branched chain amino acid exporter)
- yjhF (putative transporter YjhF)
- ytfR (galactofuranose ABC transporter putative ATP binding subunit)

GO term: carboxylic acid transmembrane transport
The process in which carboxylic acid is transported across a membrane.
Identifier: GO:1905039
Parent terms: is a carboxylic acid transport; is a transmembrane transport
Child terms with annotated genes: shikimate transmembrane transport (1); uronic acid transmembrane transport (1); aspartate transmembrane transport (7); L-ascorbic acid transmembrane transport (3); pantothenate transmembrane transport (1); acetate transmembrane transport (2); proline transmembrane transport (2); lactate transmembrane transport (2); aldarate transmembrane transport (1); aldonate transmembrane transport (11); D-alanine transmembrane transport (3); D-serine transmembrane transport (2); 2-keto-3-deoxygluconate transmembrane transport (1); D-methionine transmembrane transport (4); phosphoenolpyruvate-dependent mannosylglycerate phosphotransferase system (1); succinate transmembrane transport (7); malate transmembrane transport (1); glycolate transmembrane transport (3); pyruvate transmembrane transport (2); L-alpha-amino acid transmembrane transport (49); p-aminobenzoyl-glutamate transmembrane transport (1); methionine import across plasma membrane (4); isoleucine transmembrane transport (5); glycine import across plasma membrane (3)
